hypogonadotropic hypogonadism 15 with or without anosmia
Danio rerio, Alliance of Genome Resources disease annotations

A hypogonadotropic hypogonadism that has material basis in mutation in the HS6ST1 gene on chromosome 2q14, sometimes in association with mutations in other genes.

Identifier: DOID:0090075
Synonyms: HH15
Parent terms: is a autosomal dominant disease; is a hypogonadotropic hypogonadism; is a Olfaction Disorders
Evidence codes: IEA electronic annotation

Associated genes (2):
- hs6st1a (heparan sulfate 6-O-sulfotransferase 1a): implicated via orthology, IEA based on HS6ST1 (Hsa)
- hs6st1b (heparan sulfate 6-O-sulfotransferase 1b): implicated via orthology, IEA based on HS6ST1 (Hsa)
